indoleamine 2,3-dioxygenase activity
Bos taurus, Gene Ontology annotations

Catalysis of the reaction: D-tryptophan + O2 = N-formyl-D-kynurenine.

Identifier: GO:0033754
Parent terms: is a oxidoreductase activity, acting on single donors with incorporation of molecular oxygen, incorporation of two atoms of oxygen
Aspect: molecular function
Evidence codes: IBA biological aspect of ancestor; IEA electronic annotation

Genes annotated directly (2):
- IDO2 (indoleamine 2,3-dioxygenase 2): enables, IBA; IEA
- IDO1 (indoleamine 2,3-dioxygenase 1): enables, IEA
